TG(20:2n6/24:1(15Z)/20:5(5Z,8Z,11Z,14Z,17Z))
Homo sapiens, Harmonizome dataset HMDB Metabolites of Enzymes

Link: http://www.hmdb.ca/metabolites/HMDB53455
Set type: metabolite
Association: protein-metabolite associations by manual literature curation
Measurement: association by literature curation

Genes (34):
- APOA5 (apolipoprotein A5)
- CPT2 (carnitine palmitoyltransferase 2)
- APOA4 (apolipoprotein A4)
- PNPLA3 (patatin like domain 3, 1-acylglycerol-3-phosphate O-acyltransferase)
- MOGAT1 (monoacylglycerol O-acyltransferase 1)
- LIPF (lipase F, gastric type)
- MTTP (microsomal triglyceride transfer protein)
- SLC27A1 (solute carrier family 27 member 1)
- CEL (carboxyl ester lipase)
- PNLIPRP1 (pancreatic lipase related protein 1)
- LIPA (lipase A, lysosomal acid type)
- MGLL (monoglyceride lipase)
- APOB (apolipoprotein B)
- APOA1 (apolipoprotein A1)
- CD36 (CD36 molecule (CD36 blood group))
- PNLIP (pancreatic lipase)
- DGAT1 (diacylglycerol O-acyltransferase 1)
- LIPC (lipase C, hepatic type)
- LIPG (lipase G, endothelial type)
- PLB1 (phospholipase B1)
- DGAT2 (diacylglycerol O-acyltransferase 2)
- LIPE (lipase E, hormone sensitive type)
- APOC3 (apolipoprotein C3)
- CPT1A (carnitine palmitoyltransferase 1A)
- MOGAT3 (monoacylglycerol O-acyltransferase 3)
- CPT1B (carnitine palmitoyltransferase 1B)
- CES1 (carboxylesterase 1)
- PNPLA4 (patatin like domain 4, phospholipase and triacylglycerol lipase)
- CETP (cholesteryl ester transfer protein)
- LPL (lipoprotein lipase)
- P4HB (prolyl 4-hydroxylase subunit beta)
- APOE (apolipoprotein E)
- PNLIPRP2 (pancreatic lipase related protein 2 (gene/pseudogene))
- MOGAT2 (monoacylglycerol O-acyltransferase 2)
